Organism: Homo sapiens
Source: Harmonizome dataset GO Molecular Function Annotations 2025
Set type: molecular function
Association: gene-molecular function associations from curated gene annotations
Measurement: association by literature curation

Genes (32):
DDX56, DKC1, TBL3, WDR3, SNU13, RRP9, ISG20, NOP10, TSR1, GAR1, NHP2, NOP14, HEATR1, NOP58, NUDT1, NOP56, BMS1, SDE2, BYSL, NUDT5, UTP6, NUDT16L1, XRCC5, UTP25, NUFIP1,
PRKDC, DHX37, IMP4, NUDT4, NUDT16, SPPL2A, NUDT7

Gene set: snoRNA binding
Interacting selectively and non-covalently with small nucleolar RNA. (Gene Ontology, GO_0030515)
Link: http://amigo.geneontology.org/amigo/term/GO:0030515
